# PHL1 (AT5G29000) (part 2 of 2)

Organism: Arabidopsis thaliana
Source: AGRIS AtRegNet

DAP-seq targets, PMID 27203113, continued:
GAT1_2.1, APT3, ZW18, AT4G12260, AT4G03030, AT2G44260, FIS1B, BAM1, AT5G08420, CPK26, FQR1, AT4G35820, AT1G12423, AT5G56460, EDA16, AT2G26970, NCED9, RPN5B, AT1G13190, SIS, AT1G72500, AT2G39590, AT1G56680, AT3G09010, ARF4,
NAS4, GolS10, ZIP1, PAP24, ALDH3F1, GALS2, PYR1, AT2G07730, AT2G22620, JMJ14, TPR7, AT5G25850, ASP3, CAT7, AT1G15140, AT1G18550, AT1G74640, LTO1, AT5G43520, AT5G44400, AT5G08391, AT5G24775, OCT4, AT4G09150, NAP1;3,
AT2G30350, AT5G06330, BBD1, AT5G47540, AT5G19680, AT1G80280, AT3G43330, AT1G78170, CRK23, CYP86A8, AT2G07160, AT5G27043, AT1G43120, AS2, AT1G29640, AT1G68735, PP2-B4, AT4G19520, AT5G40410, AT2G31700, BAT5, AT3G58290, AT2G33160, OTP81, AT3G28200,
GLU2, B73, AT1G77290, UTR3, MYB97, AT1G76800, ABCG37, AT5G25750, AT1G03070, FTSZ1-1, AT3G18900, AT1G65720, AT1G70280, Phox1, AT4G10080, AT1G75960, AT5G56790, AT2G46930, WRKY54, AT4G27250, AT2G03230, AT1G79190, MLO8, AT1G73760, AT1G36280,
scpl22, AT2G07362, AT2G39500, AT1G65020, AT5G49120, AT2G05680, EMB1895, CXIP1, AT1G54320, LOH1, AT2G04540, AT5G09820, PME3, LpxD1, AT5G46670, LSH7, BGLU18, AT1G68680, ALDH6B2, PRXIIF, AT2G24700, AT1G47370, AT5G25790, AT1G51290, CLT2,
UMAMIT19, WRR4, AT5G38396, AT3G56510, CBP60G, AUF2, CYP708A1, AT5G05190, MOL1, GSTF10, FLA18, ARF6, FC2, OPT7, AT1G62863, AT1G30090, AT3G43910, FMO GS-OX2, AT4G14360, AT5G58950, KAN, AT5G49540, AT4G11540, MYB83, AT3G21360,
AT4G05582, AT2G25370, ZIP11, AT2G26695, AT4G12917, AT1G53610, GYRA, AT4G04601, SNAP29, AT2G41050, EXPA2, EIF4B2, XYL4, EXPA15, MYB59, CYP705A9, BRG1, AT2G24600, MSL2, AT2G23142, PGM2, AT3G26855, AT3G50210, IDL5, PAD4,
AT5G34903, SCRL23, AT3G53470, LPAT4, AT1G34041, AT4G33945, AT3G58230, MYB107, SPX4, AT1G03250, AT1G34480, PCN, AT1G31670, AT3G10405, AT5G53800, AT1G10530, TLP7, AT3G15690, AT2G33000, GCL1, AT2G33550, DFL1, AT1G16445, AT2G29820, AT5G22210,
AT2G18560, CSLC5, AT5G26749, AT1G29540, AT1G42460, AT2G23060, LCR37, AT3G50320, KUP11, AT4G04480, EFR, MIR164a, MEE23, BGAL16, AT1G35183, FAP2, AT5G32825, PUP19, AT3G57620, AT1G52565, CMT3, GDU2, UBC37, ARFC1, AT2G15880,
AT5G01130, PWD, CHL, ATG3, MYB70, AT4G22545, AT4G08850, LOX5, AT3G03170, ZIF1, RLP46, AT4G07940, AT1G14590, ABCI21, AT5G62550, UMAMIT38, OST1, IDD16, AT5G35110, AT2G45245, MUB1, DGK4, AT1G22403, AT5G27990, CNGC18,
AT4G08170, AT4G39270, AT2G35310, TRM34, AT5G15950, AT5G20220, AT3G25240, AT2G26267, AT5G53940, AT3G49220, HHP1, AT2G48030, LIF2, AT1G29800, LATE, AT2G38260, AT4G14280, MIR162a, SPP, TPPD, AT2G38646, TBL39, AT3G47210, IKU2, PTR6,
AT5G22730, PAP7, AT4G04110, MGDC, AT1G74360, AT4G21363, AT2G05600, APG5, AT3G62650, AT1G72600, AT5G62970, AT5G13660, AT1G52320, AT1G19460, HRS1, AT5G45210, AT1G22850, ACT1, AT2G46550, CYP71B6, AT3G17340, AT5G15570, PLAT3, BZR1, EEL,
AT2G21550, AT4G31350, AT1G45165, AT3G58660, BSK4, AT3G21000, AT5G27705, AT3G01490, SDN2, AT2G38070, AT3G22920, AT4G23490, AT4G11642, AT5G55060, SAG29, AT3G55780, AT3G22275, AT5G48775, RARE1, AT1G32410, AT5G48490, AT5G44270, AT5G61100, DUR3, AT4G37553,
AT1G78230, AT5G18340, AT3G29634, AT3G60750, AT5G37960, PP2C74, AT1G20795, MYB28, AT3G20300, AT4G25235, AT4G06549, PTP1, PAL2, ckl7, AT4G17790, ALIS1, NAC047, AT1G70430, AT1G49610, AT3G60200, LCR62, GBF3, AT1G73660, AT3G53950, AT3G16190,
AT4G14190, AT1G54200, AT2G30600, AT1G28060, AT3G14205, AT2G18193, AT4G33700, KNAT3, AT1G45545, SETH5, AT5G17910, TGA1, AT3G44755, AT5G27860, AT3G12410, KT5, AT2G46662, B70, AT2G16592, PPC3, AT5G24460, UMAMIT10, AT3G05936, PYK10, AT3G20930,
AT4G15820, RCAR3, HIR2, AT1G06890, AT4G31490, GATL10, AT5G15420, UGT75B1, AT5G40040, AXR3, AT5G06610, SULTR3;1, AUL1, SPS2, AT1G33780, BCAT3, CCR1, PAE2, A/N-InvB, NAC096, WRKY39, AT1G18700, AT5G02520, AT3G22142, AT2G42140,
PAP11, AT1G78150, PERK3, AT2G27080, AT2G47410, AT1G75640, AT1G43630, AT1G26730, ARFA1F, AT5G09850, AT2G27900, AT3G26510, AT2G13580, VEL2, AT2G03560, LOS1, AT1G26130, AT1G70640, U2.7, AT1G47310, AT3G15410, SAM-2, IDD2, ER, RLK,
AT3G54830, MIR399c, AT1G72510, AT1G08125, AT4G29360, GIP1, AT2G44500, AT5G23575, AT4G30490, SIP1A, AT1G24267, AT1G08180, AT4G31680, AT1G21320, AT2G45090, SYTD, AT1G62301, GDPD6, PFA-DSP2, AT5G28641, PHI-1, AT1G70782, GEM, AT3G27770, AT2G05740,
AT4G20220, LDOX, AT5G65860, MIR399b, AT4G24265, ARP8, ATBETAFRUCT4, AT4G15240, SAG21, AT1G24330, AT1G35181, PNM1, AT4G30040, AT5G03545, PSB29, AT4G15740, APS2, YLS8, AT2G42900, AT2G37290, GMI1, AT5G56040, AT4G08910, AT5G17410, AT1G06148,
AT4G02910, AT2G41830, BAC2, AT5G05330, AT4G30230, AT3G23170, PFD1, AL2, ADS4, ACI1, AT2G16595, TDT, RTFL12, NGA4, AT3G25030, AT4G15030, AT2G40200, AT5G14480, AT1G54880, AT5G07850, AT2G27240, AT2G19880, Cand7, FLA7, AT1G22720,
TCTP, KNAT2, PUP4, BEN1, AT3G14067, AT5G49530, AT2G14870, AT1G31072, AT3G52705, TPI, AT3G52490, AT2G45220, PLR1, AT1G79520, AT5G35425, STH, A/N-InvC, AT1G24510, GSL04, NRPD2B, AT4G10730, AT3G17190, FAS1, RLP50, AT5G67170,
AT3G43420, AT1G58025, HB53, AT4G19390, RTFL4, MEE39, PSAT, PHOS34, AT3G28350, GH9A1, UK/UPRT1, MKK9, AT3G07810, IMS2, AT3G59670, BGLU44, DER2.2, NTT, ROL5, UMAMIT24, CRK15, AT3G62590, AT1G22540, GulLO5, AT1G36078,
SYP23, SUS4, CENP-C, AT4G01150, AT3G59270, AT5G15175, AT3G43025, PMEAMT, AT3G11850, AT4G03695, AT1G76350, AT4G14480, DCF, AT1G21000, AT3G16230, AT1G29290, AT3G29150, SUN2, AT3G07200, AT3G12180, HCF164, IAA30, ATMYC1, AT1G01920, AT5G14330,
ACS12, AT4G07583, AT1G63880, AT4G31480, LPA2, AT1G20823, HB-8, G6PD4, DREB2B, AT3G44235, NRT2.6, HVA22D, CDS1, AUG5, AT1G31910, TPS11, AT2G42388, AT1G12590, AT5G53150, AT2G22425, AT1G31130, SHOT1, AT1G76570, AT5G14430, CYP707A2,
TRM24, AT2G04066, REV3, AT1G33835, AT1G34070, AT5G04980, KAI2, AT1G66475, AT1G07580, POLGAMMA1, AT1G22170, AT2G34340, emb1507, AT5G01740, GUN5, AT4G08134, LAS, AT2G13160, AT2G30730, AT4G18180, ABCC3, AT3G23770, AT3G11230, AT3G45775, SRO3,
AT1G63730, AT2G26790, AT5G37890, AT2G28200, AT1G66760, AT1G35435, AT4G06636, OPT2, AT3G54040, BMY3, XXT4, KEA4, AT1G28630, AT1G46192, TPS04, AT5G65500, CNGC13, AT5G18650, AT2G15327, AT5G36226, MYB12, XIH, PIRL6, BCAT-1, MAP65-9,
GAMMA-VPE, AT1G12938, AT5G33240, CRF3, AT5G50780, BLH2, RNS1, AT5G28662, LSH6, TBL7, AT1G47540, UBC19, AT2G18530, AT4G36640, PRXCB, AT3G04445, RBL10, AT1G49560, CYP5, CAC2, AT4G14260, AT5G14035, CNGC1, AT1G26330, IBR5,
AT1G16790, AT3G28243, AT3G31990, HAB1, AT2G30670, AT3G27150, YSL2, AT5G10310, AT2G24250, AT5G08570, AT4G34950, CIPK15, DWF4, AIR3, AT5G10850, NRT1.8, AT3G59180, AT3G44005, FUT5, AT5G64680, AT3G25233, PSBR, AT4G04693, AT5G54700, AT5G43211,
AT3G57460, AT3G02650, AT3G02510, AT5G35798, AT1G30016, ILA, SAD2, AT5G38940, AT5G25920, AT5G57610, HDG1, AT2G01820, AT1G36927, ARASP, AT1G27110, ACR9, OFP6, AT2G23860, GH9B13, RD22, AT3G44215, ATG13, AT3G45180, AT1G73325, AT4G37660,
CYP71B27, AT5G19120, AT2G10175, AT3G43870, AT2G03010, SCN1, AT1G17850, AT2G06845, GRX4, AT1G51610, AT3G42460, AT5G28000, AT2G22050, AT3G02250, MS2, AGD6, RABA4B, AT4G14385, AT3G57640, AT5G35240, BGLU17, AT4G07742, AT5G42420, ATPMEPCRC, AT5G06440,
AT5G62510, AT2G38330, AT3G24000, AT3G30834, AT3G14780, MS5, RALFL34, SPS2F, NTL9, AT4G25940, AT5G53048, GPAT7, AT2G36630, AT5G66440, CRLK1, AT3G06410, SR34a, ERF73, AT3G48540, MYB118, DGK5, AT3G48120, AT5G27690, AT5G11970, AT4G07415,
AT1G23149, ATCHX7, NF-YA8, AT5G35926, AT3G05640, RR5, AT1G08310, AT1G77640, CRY2, LSM3B, AT1G56120, AT1G35513, AT5G12850, AT1G31000, AT3G49350, AT5G62560, AT3G60760, AT1G04090, AT3G30885, AT5G06360, TRIP-1, PYRD, AT2G03505, AT1G40104, AT1G72620,
AT2G10256, AT5G17165, VTI13, AT5G35965, AT5G22610, ADF3, AT1G05870, AT4G32270, AT1G66110, AT4G03811, AGL105, PHF1, AT1G61640, AT4G39050, RGTA1, AT1G34640, AT2G23270, AT3G32240, EMB2730, AT4G28890, BZIP61, CYP71B18, AT2G11820, AT1G11950, AT1G42530,
AT1G10820, AT3G51340, GATA9, UBQ3, SNRK2.10, PANK2, AT3G04350, AT5G67385, AT2G05760, AT3G45210, AT1G31319, G6PD1, MEE13, DER1, AT1G29080, AT2G18162, AT2G25220, GTE2, VEP1, AT2G46690, TRP1, AGL29, FAH2, AT2G31940, EGL3,
AT2G39210, AT4G08610, AT1G21580, AT4G11380, OBP3, AT1G16870, GT-1, AT5G65480, AT5G19090, AT1G25520, SVR3, AT1G22190, AT2G29610, AT3G51510, AT1G01450, CYP91A2, SPL7, AT1G09880, CRR4, AT3G21100, AT5G06043, PSK4, AT1G19373, AT1G10000, AT4G25610,
AT4G01870, AT1G60783, CRF1, AT3G12502, MPK7, AT2G46140, AT1G64470, PLC9, ARFB1A, AT1G64142, DIS1, AT5G22390, AT3G48195, AT4G07330, MYB104, NAC004, AT4G30450, MUR1, AT5G08695, AGL12, AT1G26580, OPS, AT2G41820, AT3G07320, UKL2,
DGS1, BRX-LIKE3, LHT7, AT5G42610, WNK4, AT4G34170, AT2G37050, AT4G23000, CSN6A, GID1A, AT3G14710, EMB2765, AT5G37410, AT1G21610, AT5G35698, LUT2, AT2G40230, AT2G42700, MES16, SCPL43, AT2G29070, AT1G18290, AT1G77855, AT3G62640, AT5G07900,
AT2G29810, AT1G73950, AT3G21480, AT5G20885, PHT4;3, AT1G15030, ECS1, NF-YB1, AT1G44840, AT5G65820, CYP71B8, AT1G25360, AT2G29910, IWS1, AT3G21300, HIT3, AT1G75360, AT1G50450, ACR3, cICDH, AT2G21188, PIRL8, AT1G57830, AT2G38500, AT4G05340,
ACD2, AT4G37608, CIPK12, AT5G03030, YUC10, RHF2A, AT1G26710, HMA2, AT4G38340, AT1G67340, AT5G41960, AT3G59440, AT3G59910, AT1G70900, Hop2, CSN6B, AT5G11480, AT1G05950, IPK1, AT4G32820, POK2, SOT17, AT2G22960, AT2G31271, KUP9,
NDL2, JOSL, AT4G06635, AT2G37880, AT2G39805, AT3G43840, AT1G22200, AT2G13130, AT2G18370, AT4G25870, AT4G24231, AT1G35333, AT2G01250, AT1G67120, AT5G46770, PFK7, MYB49, GPAT6, PAP10, AT4G19370, CYCB1;5, AT5G12100, AT5G54890, AT3G26460, PTAC14,
AT5G35050, NHX4, MIR399f, AT5G56840, RK1, AT3G04590, AT3G57470, AT2G14860, GOS12, AT5G12970, CESA2, AT2G42320, AT2G45340, MAPKKK15, AT5G38520, NAMT1, AT3G15536, AT1G28135, PRD1, AT4G38980, AT3G26100, UBC35, AT4G12980, PYL12, BSL2,
AT3G17520, AT4G35710, AT1G12300, AT5G40847, AT3G49820, AT1G30020, AT3G62930, AT5G50170, PYL3, CYP89A5, AT1G42980, AT4G29890, AT4G37220, BCA3, ALN, AT1G71870, ERD4, UMAMIT46, AT4G34310, AT4G27020, UPB1, AT1G27660, AT5G17510, AT3G53840, AT3G52870,
AT3G22970, AT3G28830, AT1G79640, AT2G15100, AT3G25700, emb1441, AT1G17390, UBC30, AT3G12835, GAS41, AT2G40130, AT1G62421, AT1G30160, CYCP4;2, AT5G47210, APT5, AT3G22040, PP2-A3, AT5G51490, AT4G02030, AT5G10740, UNE10, RIN4, AT4G31830, AT3G28770,
EB1C, TAO1, AT2G07687, AtNug2, AGL42, AT3G05835, ADT4, AT5G17070, AT5G05510, TPX2, AT2G44580, GLR2.6, AT1G20770, AT4G06619, AT4G30350, AT4G37250, AT5G03110, AT1G15280, AIG2L, MIR156a, NAC052, AT1G70944, AT4G15680, BGLU28, AGO1,
FRD3, TPP, AT1G78640, AT2G42390, AT1G35610, AT1G73430, ABCG22, AT4G35690, A/N-InvA, SHW1, ATML1, AT4G17690, AT1G49900, AT1G65130, AT5G14880, scpl1, AT1G77600, AT4G31340, SUC2, GDH2, GDPD3, TPPI, AT3G10980, IBR3, CIPK19,
AT3G07340, AT1G56640, PDS3, AT1G65985, MYB61, LARP1c, SCRL9, AT3G52480, BEE3, AT5G63690, AT1G55550, AT5G49400, UMAMIT11, SHT, AT1G37035, AT1G57570, AT3G58140, AT3G42420, ADK2, AT1G15450, AT3G32455, ASHH4, AT3G07350, AT4G33985, AT4G02655,
TROL, BETA-TIP, WR3, AT3G03776, EXO70D1, TOM20-3, AT1G18770, TSB1, EMB2247, AT2G40390, AT3G14172, AT2G01990, AT1G69818, AT5G11880, AT4G18395, BCDH BETA1, AT3G25610, AT4G12090, AT2G43450, ABCB19, AT5G24600, HAI2, AT1G31310, EMB1873, AT4G07938,
AT1G74910, AT1G69130, BSL1, AT5G38380, AT2G12440, AT5G28850, AT1G52470, AT5G45720, AT1G67920, AT4G29950, SMO2-1, NUDX23, TCX2, AT1G69580, AT4G37240, NF-YC7, AT1G26880, AT3G08670, NAC023, AMT1;5, AT5G48690, RGL1, AT3G23085, AT2G34123, CYP709B1,
AT5G23650, AT5G54340, AT3G26511, AT4G15980, AT1G52211, AT1G67240, AT5G19390, AT5G37790, AT3G59300, NHL2, AT1G64140, AT4G12680, AT2G39855, KCS11, AT5G12150, AT1G71015, ZAT7, APK, LETM2, AT3G13740, IMD1, HO3, AT1G02760, AT1G29310, MIR172e,
NUP1, CAX7, DAC, AT1G07690, SCPL32, EXO70H1, AT1G15090, AT5G44540, AT4G19430, AT3G30733, AT4G11270, AT2G07460, AT3G58860, NF-YA5, PUP5, AT1G74680, AT5G54480, AT3G58770, AT1G60750, AT4G21650, CDC48B, ECA4, COI1, SMT2, AT4G03800,
AT5G50340, BFT, SAL2, MTSSB, ORA47, PRXQ, AT5G48570, CYP78A9, AT1G48080, ICK1, AT1G80831, AT1G30550, AT5G50805, AT4G31570, AT5G06420, AT4G28260, YAK1, SPS1F, AT2G39920, AT3G42510, AT1G17790, AT3G27968, AT5G07740, AT4G27640, CYP712A2,
AT1G09800, AT3G22160, CCT1, AT3G25670, AT5G50270, RHA1A, OXA1, AT5G16220, emb2444, SD2-5, AT4G00990, AT4G14730, UXS5, DPBF2, AT4G11800, EIF2 GAMMA, ATSAC1B, AT5G29562, GLTP2, PGSIP3, AT2G34585, SIR, AT1G08760, AT5G37900, AT5G15400,
AT3G29152, AT4G29780, LHCB4.1, AT1G36450, AT1G26270, AT5G17570, ALPHA-SNAP2, AT1G53410, AT1G33440, PROT1, RLP56, AT5G25300, AT3G17670, PBP1, LPP3, AT2G04305, AT2G26490, RLP14, AT2G14692, LINC4, LCR29, TOC33, MC4, AT5G11600, AT5G35375,
AtRZ-1c, AT2G28440, HAP8, AT4G31510, AT5G59930, UTR6, NUDT8, AT2G36724, AT5G64010, ARFB1B, SIZ1, AT3G61410, AT2G43930, AT5G37420, UMAMIT43-psi, PEPC1, MIR173, AT4G07496, AT2G12470, AT4G29310, AT3G43850, AT1G74330, AT3G50610, AT5G52050, MGD1,
PID2, AT4G26190, AT4G34360, AT3G11680, ARGAH2, AT4G08345, AT4G16140, RR19, AT2G44070, AT5G35805, AT4G18500, AT5G01320, MUM4, PP2-A14, GAPC1, AT1G34060, AT1G77910, HB40, AT4G16400, AT4G18440, AT4G11670, AT1G06360, AT3G13120, AT5G17360, AT4G35080,
AT5G46720, TPR15, SAP7, AT4G32510, AT5G26330, AT1G34047, AT5G60060, AT3G53630, FMO GS-OX5, AT5G03140, XTH32, AT1G08580, AT2G43795, AT5G47980, AT1G65485, LecRK-I.9, CNGC6, MYR2, AT5G02220, Lhca5, AT4G02010, AT4G08347, AT1G20810, ATMRK1, AT3G48240,
AT4G16670, RUG1, AT1G12020, SMU1, DAR2, AT1G11160, WRKY11, PLDP2, AT1G19840, AT3G30730, SDR3, AT3G16851, AT3G21540, DGD1, GSR 1, UBP8, AT4G26670, AT2G46190, CSLB06, AT2G06830, AT2G18590, AT2G45695, BG5, AT2G25790, MIR169g,
AT4G08136, AT5G13090, ZIP5, AGL39, AT2G25070, PnsB3, AT4G32420, CDPK2, AT5G18750, AT5G24100, AT3G52500, AT5G13770, AT3G58980, hemf2, ERF15, AT2G24380, AT5G43590, MIR827, PEPR1, AT1G71695, AT4G05590, AT3G61500, SKIP4, AT1G69330, MAP1C,
AT2G03430, AT1G19835, IDD7, AT4G23760, AT1G35780, NSF, AT5G60570, AT2G25130, XEG113, AT5G28053, AT1G78310, RTFL8, AT2G30990, ERS, THO2, ANX2, NIG1, NFD1, ROPGEF8, AT4G33800, MGP, AT3G61690, CML30, STOP1, PEX11B,
SUV2, AT2G20670, AT3G45190, AT2G06870, AT4G38890, AT1G30300, SP1L4, AT5G14580, AT1G23150, AT1G19660, ICR1, AT4G25160, AT1G24650, AT2G15120, LLG3, AT4G06521, GLK2, SIRANBP, AT3G44326, AT4G33040, PHT1;5, AT1G49700, AT4G30370, AT5G14690, AT1G51340,
AT1G02460, AT2G01680, SEP4, QRT1, AT1G53190, PAP19, AT4G00390, AT1G69080, AT5G24890, AT3G11120, AT5G44470, NARA5, AT2G16245, HB-7, AT2G04470, AT3G59570, PLA-I{beta]2, AT5G15140, AUG7, AT3G43485, AT4G24170, CIPK1, NAC007, AT3G31420, HAM4,
NET1C, AT2G44735, AT5G03560, AT1G64590, XBAT33, RKF1, AT3G55700, BIR6, AT5G36260, TPPJ, PSBW, AT2G43932, EGY2, PRORP1, AT5G53905, ACS5, URH2, AT4G11410, AT5G47310, MSBP1, AT3G50376, GATA12, AT5G40670, XTH16, AT3G01175,
AT2G17705, AT2G28620, SYN4, AT4G09760, SYNC1, AT4G11990, AT1G70780, CRK10, RNS2, VTC2, ARI5, AT5G64880, AT5G35370, ATL5, AT4G23530, AT2G46220, AT1G31040, AT5G31804, FEZ, AT1G22230, AT5G39450, CBL1, AT2G20816, AAT1, ACLB-1,
MIR319b, AT4G14100, AT3G14595, AT4G22940, NET2D, ERDL6, AT2G05510, AT2G40400, AT5G37670, AT4G16892, MDP40, AT4G00752, AT5G20870, CINV1, PUR2, AT4G29905, AT1G12310, MYB30, AT2G43371, AT4G21366, AT5G28295, AT5G27490, TRM13, AT4G08109, MNP,
FRA8, AT2G30942, AT5G24260, ESC, PGK, CER10, RBCS3B, AT2G05985, AT2G42690, AT1G54500, AT3G42886, AT3G25450, AT3G15680, AT1G22040, PAP12, AT1G52700, AT1G36060, AT3G02880, AT1G10690, GATA20, AT5G55896, AT1G22600, AGL86, AT3G15630, AT4G40045,
AT2G10200, NUDT10, AT2G47560, CYP702A8, AT5G57950, AT3G13857, DGK3, PHS2, NCED2, AT1G52100, AT1G22610, AT5G46710, BBX12, AT2G11485, MBD10, AT2G31370, AT3G43580, AT3G07870, UGT84A2, HDG4, AT5G26290, AT4G16165, AT5G25625, TKL, WRKY30,
FTSH1, GRF4, AT3G63233, BSK1, ABCG19, LZF1, AT5G04380, PEI1, AT3G26820, AT3G12915, CPL3, AT3G29375, PHT1;6, AT3G54470, DOF2, AT2G29150, AGD4, PSRP3/2, AT4G21630, AT3G06019, NRT2.2, AT2G15695, VAMP723, EML2, AT4G33770,
AT5G33380, AT4G17900, PUB39, AT4G12423, AT1G66850, AT1G71360, AT5G41800, EPF2, AT5G60590, AT5G60710, AT4G14970, AT3G14460, EXP3, ALE2, RGP2, REV, AT2G33090, AT1G60370, AT1G35970, AT1G03440, AT1G76280, AT3G09450, AT3G21770, AT4G25660, AT1G71866,
ASN3, VLN4, ATR, AAH, AT5G23110, NDL3, OFP7, AT1G04390, AT3G23605, AT1G61890, AT4G09190, AT3G61763, AT1G71000, XND1, AT3G23260, PC-MYB1, AT3G03610, AT3G04640, AT3G49796, AT3G29515, ENT7, AT3G06335, ARCK1, PAP23, AT4G23740,
AT4G19925, AT5G16130, LIS, IPT2, AT5G47435, STP14, AT5G46610, AT5G64220, AAP6, NPC2, HAT3.1, PHT1;3, AT3G57120, AT5G17725, TRFL1, NSL1, TIFY7, MYB34, AT5G42591, CYP708A2, AT2G05150, MAP65-1, CTEXP, AT2G26190, MLO3,
AT5G01732, AT1G19830, AT5G11416, CAD5, ICU2, AT5G19640, AT2G29970, AT2G43150, DAZ2, AT1G51480, MOP10, SPX2, AT4G14805, EMS1, MLP34, AT1G65200, HMGB6, PUB9, PPCK1, AT2G42180, AT3G19300, NRT1.1, MAML-4, AT5G09795, AT2G14590,
AT1G11700, AT5G43950, AT5G61190, IDN2, HOS15, AT3G19055, PAB4, STY46, AT1G08210, ARA12, APY2, AT3G44800, BXL2, STP12, DHS, AT1G29660, AT3G49330, AT5G32470, AT1G44150, AT5G23460, AT2G43140, AT1G70010, CIPK4, AT3G27680, MYB90,
AT1G57710, AT2G15560, AT1G43886, AT4G13615, AT3G57157, AT1G11480, AT5G40920, CRK, AT1G73380, HMA4, AT2G18420, MIR169f, AT3G25550, AT4G37100, LCAT3, FDM2, AT5G32450, AT5G60680, AT1G17310, ASN1, AT4G30872, SOB5, AT4G37895, AT3G60730, UCP5,
GUT2, KUP3, SR1, AT3G30220, AT3G55550, WIH1, FUS9, PEN1, TBL18, AT5G61950, AT3G12730, AT1G08230, AT1G58310, AT1G24420, AT2G22080, AT2G07811, VAT1, AT1G33055, PHT1;2, AT4G22860, AT1G08040, AT5G26990, HAG1, AT2G14550, AT2G13115,
LOS2, GDH3, PUP14, AT2G23790, AT5G26800, AT3G45245, AT2G25730, AT2G04235, BG3, AT4G39420, AT5G13240, AT1G75510, KCO6, ARO3, AT3G14890, AT5G13610, AT4G16745, AT3G43832, AT2G14900, KDR, RTFL17, AT4G05585, TAT3, AT1G35420, AT2G44130,
AT2G06095, AT4G29970, GGH1, DMR6, PME1, AT4G30400, AT4G17430, CAT6, UGT84A3, AT2G04135, AT5G06260, GB1, GS1, FRO8, AT2G16010, AT2G36240, AT3G26235, ATSPO11-1, AT1G17150, MYB62, AT3G21620, AT4G03450, MEF14, AT4G15080, MYB23,
AT5G64572, MAPKKK18, ABCG34, XPO1A, AT5G38580, WRKY31, MYB114, AT3G22410, AT1G70960, MEI1, AT3G44820, AT2G06190, NAS3, BT5, AT5G46105, MAM1, AT1G26400, HWS, AT1G28500, AT1G42400, MYB74, AT3G54290, AT1G15045, APRR2, ACA.l,
RHA3B, AGT2, AT5G28820, UMAMIT37, AT2G06910, ADS1, TCH2, AT5G65100, AT2G32470, ATJ6, SBP2, AT5G19097, AT5G54790, AT3G13845, RHD4, AT4G01516, SCL14, AT1G72550, AT3G14452, TRM23, AT1G52120, YUC8, AT2G06930, ARF9, CYC1BAT,
AT3G50022, AT1G65160, CLH1, GTE8, AT1G04500, AT5G43150, NCED3, PP2A-2, AT2G23171, AT3G27025, AT3G33055, CRK29, AT4G04520, AT2G28080, PGDH, AT1G02540, MYB68, AT2G07660, NGA3, EDA31, AT1G21150, AT5G43535, PPX1, RLK4, AT-HF,
AT5G28845, AT5G65925, KUP6, AT5G16740, AT1G42490, ATS, AT5G56390, AT2G17630, RNR2B, FdC2, ALA2, PP2C5, AT5G20840, MYB111, ETFQO, SS4, AT1G78720, AT1G64530, FRU, AT1G76440, WRI1, AT5G35890, FUM1, BGAL14, ATL2,
AT5G59732, AT1G32172, AT3G60910, AT1G62370, DOF2.4, AT4G15053, PRMT4B, AT3G02620, AT4G13000, MAPKKK14, AT3G03070, AT5G21090, AT2G38740, TBP1, AT3G44710, AT1G35370, AT3G26612, AT3G57160, AT3G01310, SNC4, PEX11C
